GO term: microtubule plus-end binding
Species: Candida albicans SC5314
Database: Gene Ontology annotations
Description: Binding to the plus end of a microtubule.
Identifier: GO:0051010
Parent terms: is a microtubule binding
Aspect: molecular function
Evidence codes: IBA biological aspect of ancestor; IEA electronic annotation

Genes annotated directly (6):
- HSK3 (Hsk3p): contributes to, IBA
- STU2: enables, IEA
- CAALFM_C307770CA (uncharacterized protein): enables, IEA
- CAALFM_C111250WA (microtubule-binding protein): enables, IBA
- DAD1 (Dad1p): contributes to, IBA
- DAD3 (Dad3p): contributes to, IBA
